# sex differentiation

Organism: Bos taurus
Source: Gene Ontology annotations
Aspect: biological process
Evidence codes: IBA biological aspect of ancestor; IEA electronic annotation

The establishment of the sex of an organism by physical differentiation.

Genes annotated directly (1):
- AMH (anti-Mullerian hormone): involved in, IEA

Genes annotated directly: involved in, IBA (4):
- DMRT1 (doublesex and mab-3 related transcription factor 1)
- DMRT2 (doublesex and mab-3 related transcription factor 2)
- DMRTA1 (DMRT like family A1)
- DMRTA2 (DMRT like family A2)

Further genes annotated to more specific terms (82):
A0A3Q1LHS9, A0A3Q1LPJ9, ACE, ADAM18, ADAM2, ADAM3A, ADGRG1, ANG, BMPR1B, C24H18orf63, CBX2, CCDC182, CEBPB, CHD7, COL9A3, CYP19A1, DNAAF11, EIF2B2, EIF2B4, EIF2B5, FOXF2, FOXL2, FSHB, FSHR, G5E622,
G5E6C5, GATA1, GATA3, GATA4, GATA6, GJA1, HYAL3, INHBA, IRX5, KIT, LHB, LHCGR, LOC100126230, LOC100299732, LOC100847151, LOC101910148, LOC112442047, LOC112442048, LOC112445787, LOC112447767, LRP2, MIR455, NANOG, NEUROG1, NIPBL,
NKX3-1, NPPC, NR0B1, NR2F2, NR5A1, NRIP1, NUP107, PKD1, PTGS2, PTPRN, QSOX2, RAB13, REN, SALL1, SCX, SIX4, SOD1, SOX9, SRD5A1, SRD5A2, STAT5A, STAT5B, STRA6, TCF21, TFAP2C,
TIFAB, UTS2R, WNT2B, WNT4, WNT5A, WT1, ZFP42

Identifier: GO:0007548
Parent terms: is a developmental process involved in reproduction
Child terms with annotated genes: development of animal secondary sexual characteristics (2); development of primary sexual characteristics (76); female sex differentiation (33); male sex differentiation (50); genitalia development (9)
